RPEL1 (Homo sapiens): relations recorded in curated interaction databases

RPEL1 interacts with APAF1 (BioGRID) [PMID 33961781]; BANP (BioGRID) [PMID 33961781]; DUSP29 (BioGRID) [PMID 33961781].